GO term: tRNA thio-modification
Species: Candida tropicalis MYA-3404
Database: Gene Ontology annotations
Description: The addition a sulfur atom to a nucleotide in a tRNA molecule.
Identifier: GO:0034227
Synonyms: tRNA thiolation
Parent terms: is a tRNA modification
Child terms with annotated genes: tRNA wobble position uridine thiolation (1)
Aspect: biological process
Evidence codes: IEA electronic annotation

Genes annotated directly (1):
- CTRG_04125 (ubiquitin-related modifier): acts upstream of or within, IEA

Further genes annotated to more specific terms (1):
NCS2
